# monoatomic anion transmembrane transporter activity (GO:0008509)

Organism: Mus musculus
Source: miEAA, GO Annotations indirect mature

microRNAs (42):
- mmu-miR-467g
- mmu-miR-1188-5p
- mmu-miR-199b-3p
- mmu-miR-199a-3p
- mmu-miR-466n-5p
- mmu-miR-466h-5p
- mmu-miR-669i
- mmu-miR-669m-5p
- mmu-miR-297c-5p
- mmu-miR-876-3p
- mmu-miR-139-5p
- mmu-miR-471-3p
- mmu-miR-466k
- mmu-miR-713
- mmu-miR-466a-3p
- mmu-miR-3100-3p
- mmu-miR-488-3p
- mmu-miR-140-5p
- mmu-miR-181a-5p
- mmu-miR-466i-5p
- mmu-miR-466j
- mmu-miR-466l-3p
- mmu-miR-466l-5p
- mmu-miR-466d-3p
- mmu-miR-466o-3p
- mmu-miR-297a-5p
- mmu-miR-1264-3p
- mmu-miR-7b-5p
- mmu-miR-669j
- mmu-miR-297b-5p
- mmu-miR-448-3p
- mmu-miR-466m-3p
- mmu-miR-335-3p
- mmu-miR-377-3p
- mmu-miR-1306-5p
- mmu-miR-350-3p
- mmu-miR-466e-3p
- mmu-miR-301b-3p
- mmu-miR-466m-5p
- mmu-miR-466d-5p
- mmu-miR-297b-3p
- mmu-miR-542-3p
